Disease: stereotypic movement disorder
Species: Rattus norvegicus
Database: Rat Genome Database disease ontology annotations
Description: A specific developmental disorder that is characterized by repeated, rhythmic, purposeless movements or activities such as head banging, nail biting, or body rocking.
Identifier: DOID:2303
Synonyms: body rocking; head banging; stereotyped repetitive movements; stereotypic movement disorders; stereotypy habit disorder
Parent terms: is a specific developmental disorder; is a Neurodevelopmental Disorders
Child terms with annotated genes: neurodevelopmental disorder with hypotonia, stereotypic hand movements, and impaired language (2)
Evidence codes: ISO sequence orthology

Genes annotated directly (69):
- Aars1 (alanyl-tRNA synthetase 1): ISO from ClinVar PMID:25741868
- Abcb4 (ATP binding cassette subfamily B member 4): ISO from ClinVar PMID:17726488
- Afg2a (AAA ATPase AFG2A): ISO from ClinVar PMID:25741868
- Asxl3 (ASXL transcriptional regulator 3): ISO from ClinVar PMID:25741868
- Atm (ATM serine/threonine kinase): ISO from ClinVar PMID:15054841
- Atp1a3 (ATPase Na+/K+ transporting subunit alpha 3): ISO from ClinVar PMID:14499619
- Atp7b (ATPase copper transporting beta): ISO from ClinVar PMID:18373411
- Bmpr1b (bone morphogenetic protein receptor type 1B): ISO from ClinVar PMID:25741868
- Braf (B-Raf proto-oncogene, serine/threonine kinase): ISO from ClinVar PMID:16474404
- Brat1 (BRCA1-associated ATM activator 1): ISO from ClinVar PMID:22279524
- Cacna1a (calcium voltage-gated channel subunit alpha1 A): ISO from ClinVar PMID:26467025
- Caprin1 (cell cycle associated protein 1): ISO from ClinVar PMID:25741868
- Cebpa (CCAAT/enhancer binding protein alpha): ISO from ClinVar PMID:19731081
- Cit (citron rho-interacting serine/threonine kinase): ISO from ClinVar PMID:25741868
- Cln8 (CLN8, transmembrane ER and ERGIC protein): ISO from ClinVar PMID:28492532
- Col1a2 (collagen type I alpha 2 chain): ISO from ClinVar PMID:11288717
- Col3a1 (collagen type III alpha 1 chain): ISO from ClinVar PMID:25741868
- Cpap (centrosome assembly and centriole elongation protein): ISO from ClinVar PMID:15793586
- Crh (corticotropin releasing hormone): ISO from CTD PMID:1914160
- Csnk2a1 (casein kinase 2 alpha 1): ISO from ClinVar PMID:11574463
- Ctnnb1 (catenin beta 1): ISO from ClinVar PMID:25741868
- Ddx3x (DEAD-box helicase 3, X-linked): ISO from ClinVar PMID:25741868
- Deaf1 (DEAF1 transcription factor): ISO from ClinVar PMID:24668509
- Dscam (DS cell adhesion molecule): ISO from ClinVar PMID:28191889
- Ears2 (glutamyl-tRNA synthetase 2, mitochondrial): ISO from ClinVar PMID:22492562
- Fat1 (FAT atypical cadherin 1): ISO from ClinVar PMID:28492532
- Fhl1 (four and a half LIM domains 1): ISO from ClinVar PMID:25246303
- Foxg1 (forkhead box G1): ISO from ClinVar PMID:19578037
- Gnb1 (G protein subunit beta 1): ISO from ClinVar PMID:28087732
- Gphn (gephyrin): ISO from ClinVar PMID:28492532
- H3f3b (H3.3 histone B): ISO from ClinVar PMID:33268356
- Hibch (3-hydroxyisobutyryl-CoA hydrolase): ISO from ClinVar PMID:25741868
- Huwe1 (HECT, UBA and WWE domain containing E3 ubiquitin protein ligase 1): ISO from ClinVar PMID:25741868
- Kcna1 (potassium voltage-gated channel subfamily A member 1): ISO from ClinVar PMID:23349320
- Kcnq2 (potassium voltage-gated channel subfamily Q member 2): ISO from ClinVar PMID:25741868
- Kras (KRAS proto-oncogene, GTPase): ISO from ClinVar PMID:25741868
- Lins1 (lines homolog 1): ISO from ClinVar PMID:25741868
- Lonp1 (lon peptidase 1, mitochondrial): ISO from ClinVar PMID:25741868
- Lrsam1 (leucine rich repeat and sterile alpha motif containing 1): ISO from ClinVar PMID:25741868
- Mars1 (methionyl-tRNA synthetase 1): ISO from ClinVar PMID:24103465
- Mecp2 (methyl CpG binding protein 2): ISO from ClinVar PMID:10508514
- Med12 (mediator complex subunit 12): ISO from ClinVar PMID:25741868
- Mef2c (myocyte enhancer factor 2C): ISO from CTD PMID:20412115
- Mitf (melanocyte inducing transcription factor): ISO from ClinVar PMID:10578055
- Msl3 (MSL complex subunit 3): ISO from ClinVar PMID:25741868
- Myt1l (myelin transcription factor 1-like): ISO from ClinVar PMID:25741868
- Nexmif (neurite extension and migration factor): ISO from ClinVar PMID:25741868
- Nras (NRAS proto-oncogene, GTPase): ISO from ClinVar PMID:25741868
- Ogt (O-linked N-acetylglucosamine (GlcNAc) transferase): ISO from ClinVar PMID:12724313
- Oxt (oxytocin/neurophysin I prepropeptide): ISO from CTD PMID:18775368
- Pak3 (p21 (RAC1) activated kinase 3): ISO from ClinVar PMID:25741868
- Pogz (pogo transposable element derived with ZNF domain): ISO from ClinVar PMID:25741868
- Prkar1a (protein kinase cAMP-dependent type I regulatory subunit alpha): ISO from ClinVar PMID:11115848
- Ptch1 (patched 1): ISO from ClinVar PMID:25637381
- Rnaseh2b (ribonuclease H2, subunit B): ISO from ClinVar PMID:16845400
- Rps6ka3 (ribosomal protein S6 kinase A3): ISO from ClinVar PMID:25741868
- Rsph4a (radial spoke head component 4A): ISO from ClinVar PMID:16199547
- Scn2a (sodium voltage-gated channel alpha subunit 2): ISO from ClinVar PMID:27824329
- Scn8a (sodium voltage-gated channel alpha subunit 8): ISO from ClinVar PMID:25741868
- Shank3 (SH3 and multiple ankyrin repeat domains 3): ISO from ClinVar PMID:25741868
- Tbl1xr1 (TBL1X/Y related 1): ISO from ClinVar PMID:26769062
- Tcf4 (transcription factor 4): ISO from ClinVar PMID:16199547
- Tgfbr2 (transforming growth factor, beta receptor 2): ISO from ClinVar PMID:21270064
- Trh (thyrotropin releasing hormone): ISO from CTD PMID:8736133
- Tsc2 (TSC complex subunit 2): ISO from ClinVar PMID:25741868
- Ube2a (ubiquitin-conjugating enzyme E2A): ISO from ClinVar PMID:25741868
- Ush2a (usherin): ISO from ClinVar PMID:10729113
- Zbtb20 (zinc finger and BTB domain containing 20): ISO from ClinVar PMID:25741868
- Zmynd11 (zinc finger, MYND-type containing 11): ISO from ClinVar PMID:25217958

Genes annotated directly: ISO from ClinVar (13):
- Ash1l (ASH1 like histone lysine methyltransferase)
- Dll1 (delta like canonical Notch ligand 1)
- Eef1a2 (eukaryotic translation elongation factor 1 alpha 2)
- Hecw2 (HECT, C2 and WW domain containing E3 ubiquitin protein ligase 2)
- Hivep2 (HIVEP zinc finger 2)
- Kmt2a (lysine methyltransferase 2A)
- mt-Atp6 (ATP synthase 6, mitochondrial)
- Mtor (mechanistic target of rapamycin kinase)
- Myh9 (myosin, heavy chain 9)
- Reln (reelin)
- Topors (TOP1 binding arginine/serine rich protein, E3 ubiquitin ligase)
- Vps13b (vacuolar protein sorting 13 homolog B)
- Wdr45 (WD repeat domain 45)

Further genes annotated to more specific terms (1):
- Fam13a (family with sequence similarity 13, member A)
